BHLHE22 (basic helix-loop-helix family member e22)
Homo sapiens, ChEA3 tissue library, liver

Content: genes co-expressed with the factor in samples of this tissue

Co-expressed genes (300):
COL17A1, ITGB6, LAMA3, UBL3, OR2T5, SEMA5A, KRT6A, RP11-807H22.6, A2ML1, OR2T35, SMCO3, KRTAP2-3, DSG3, VGLL3, LAMC2, XG, SLITRK6, ZBED2, KRT14, NME2P1, OR14I1, GJA5, KRT24, GRAMD2B, OR2W5,
MGAM, SLC18A3, OR2T10, CLEC7A, PKP1, KRT5, SNAI2, KRT223P, JPH2, SLC27A6, FTHL18P, ENPP1, LRRTM3, KRT17P1, WNT5A, ODAPH, AC005034.2, IGFBP3, DSC3, CDSN, ADPRH, OR9G1, BEAN1, ZP4, PTGES,
L1TD1, ANXA8, CPXM2, SCEL, GRHL2, RP5-1155K23.4, GPR78, TMTC2, TCIM, PAGE3, KCTD4, GGTLC2, STXBP6, NEU2, TNS4, CCDC80, CMKLR2, ANKFN1, ANXA8L1, RPL29P19, TEX13A, KANK4, CERCAM, COL4A4, PROM2,
RNF217, OR7E91P, TCEAL4, RP11-60C6.8, AHNAK2, OR7C1, LHFPL6, LYPD3, XAGE2, KCNJ15, CADM2, SPANXN5, CYP26B1, OR2T11, AC087650.1, RP11-1099M24.7, CAPS, IRX2, TENT5B, IVL, IRX1, MOXD1, ATP2B4, CORO6, BNIPL,
C5orf46, CLEC1A, OR6T1, PRR15, NYNRIN, ERVV-1, TBX18, RP1-66C13.4, PLA2G4A, CCN1, EMILIN2, SSTR4, NTF4, OVCH2, USP17L15, TRMT112P1, OR4C11, RP11-268I9.4, CTD-2619J13.1, RP1-32I10.11, OR6X1, RP11-294C11.10, KRT17P2, CDY18P, JCHAINP1,
COL5A1, RP11-432M8.15, AGGF1P9, RP11-642E20.2, AC008834.2, PABPC1L2B, RPSAP50, RP11-822E23.5, DSC1, KRT16P5, RPL39P38, NMNAT1P2, XKRYP7, RPL9P15, FTLP4, MFAP5, IRX2-DT, ADGRF5P2, TIMM8AP1, RECK, ACTR6P1, WNT2, BOLA3P2, WFDC6, RP11-355B11.1,
PCGF7P, RP11-164C12.1, KCTD1, PRELID2P1, RP3-497J21.1, SLC2A1, STK33P1, VN1R66P, GRAMD2A, PIWIL4, OR2T29, GNAQP1, OR7E108P, RP11-301G21.1, LY6G6C, ADAMTS6, CASQ1, SUMO2P20, IL38, RP11-734E19.1, SLC1A6, OR10A3, SLC39A2, EFS, IL9,
FGF11, RP5-874C20.6, CHIAP2, RP1-152L7.9, CTD-2587H24.4, IFI6, ASAP3, MTND4P17, RP11-131O15.2, PRNT, P2RX2, IMP3P1, THBS3, FRG2LP, AC109829.2, CTD-2571L23.9, FAM187B, METTL21C, ABC7-481722F1.1, IL36RN, CACNA2D3, RP11-438L7.3, RP5-961K14.1, PTGES3P4, RP11-93K22.1,
FAM197Y9, VN1R40P, FBN1, RP11-312A15.3, RP11-274J15.2, HLA-DRB9, FRMD8P1, POU3F1, GABRR2, SIGLEC27P, CRISPLD2, AC092569.2, RP11-382B18.6, NOD2, TGM1, OPTN, RP11-147L13.7, GLRX3P2, CYCSP4, OR2T32P, EEF1A1P20, AHDC1, CHAT, CDON, BMP1,
IL1R1, RP11-339B21.8, FHL1, SPINT3, ERCC6, AC004870.5, GABRP, IPO7P2, ATP10D, PARP4P1, RP11-690C23.5, HNRNPA1P60, KRT6C, TIMP3, TEX2, PHLDB2, RP11-642E20.5, MXRA5, CLXN, CADPS2, ABI3BP, DEFB4A, TH, NAP1L4P3, NCOA7,
PLEKHA2, ANP32BP1, TCEAL3, HMGB1P47, VTCN1, RP11-395M19.1, RPS15AP5, ALCAM, GTF2A1L, APOOP4, PLCXD3, THBS1, CAV2, PGRMC2, MUC15, SLC46A2, TRBV5-5, PARP4P3, NECTIN4, HMGB1P9, RPL23AP8, CHST2, DSTNP4, RP11-535M15.2, SYT16,
RP11-642E20.3, RP11-350E12.5, ZNF395, HNRNPCP3, UPK3BL1, RPL12P44, KIAA1217, EPGN, PORCN, IGHV7-81, RPL19P13, CT45A2, CLVS2, EIF1P3, RGCC, HMGN1P20, OR7E155P, DYNLL1P4, GJB3, EXOGP1, OSR1, TRBV8-2, SACK1B, S100A7A, FXYD7
